Relations of Homo sapiens MAP3K7 in MSigDB transcription factor motif sets, through Pathway Commons

MAP3K7 has its expression controlled by CREB1; E2F1; E2F4; EGR1; EGR2; EGR3; SP1; TFDP1; TFDP2.